Disease: immunodeficiency 33
Species: Xenopus laevis
Database: Alliance of Genome Resources disease annotations
Description: A combined immunodeficiency characterized by early-onset severe infection and variable immunological abnormalities that has material basis in hemizygous mutation in the IKBKG gene on chromosome Xq28.
Identifier: DOID:0112003
Synonyms: AMCBX1; atypical mycobacterial infection, disseminated, X-linked 1; Atypical Mycobacterial Infection, Familial Disseminated, X-Linked 1; atypical mycobacteriosis, familial, X-linked 1; IMD33; IMMUNODEFICIENCY 33, MYCOBACTERIOSIS, X-LINKED
Parent terms: is a X-linked recessive disease; is a combined immunodeficiency; is a Nontuberculous Mycobacterium Infections
Evidence codes: IEA electronic annotation

Associated genes (1):
- ikbkg.L (inhibitor of nuclear factor kappa B kinase subunit gamma L homeolog): implicated via orthology, IEA based on IKBKG (Hsa)
